GO term: antiviral innate immune response
Species: Xenopus laevis
Database: Gene Ontology annotations
Description: A defense response against viruses mediated through an innate immune response. An innate immune response is mediated by germline encoded components that directly recognize components of potential pathogens.
Identifier: GO:0140374
Parent terms: is a innate immune response; is a defense response to virus
Aspect: biological process
Evidence codes: IEA electronic annotation

Genes annotated directly (1):
- dhx15.S (DEAH-box helicase 15 S homeolog): acts upstream of or within, IEA
